Gene list: GOBP_GLYCOPROTEIN_CATABOLIC_PROCESS
Species: Mus musculus
Database: MSigDB 2026.2.Mm, GO biological process
Description: glycoprotein catabolic process
Exact source: GO:0006516

Members (42):
- Man1a (mannosidase 1, alpha)
- Ngly1 (N-glycanase 1)
- Sulf2 (sulfatase 2)
- Edem2 (ER degradation enhancer, mannosidase alpha-like 2)
- Fbxo27 (F-box protein 27)
- Gns (glucosamine (N-acetyl)-6-sulfatase)
- Gpc1 (glypican 1)
- Neu2 (neuraminidase 2)
- Galns (galactosamine (N-acetyl)-6-sulfatase)
- Fbxo2 (F-box protein 2)
- Man2b1 (mannosidase 2, alpha B1)
- Hexa (hexosaminidase A)
- Sulf1 (sulfatase 1)
- Edem3 (ER degradation enhancer, mannosidase alpha-like 3)
- Fbxo44 (F-box protein 44)
- Manba (mannosidase, beta A, lysosomal)
- Fbxo6 (F-box protein 6)
- Btk (Bruton agammaglobulinemia tyrosine kinase)
- Mmp12 (matrix metallopeptidase 12)
- Ids (iduronate 2-sulfatase)
- Hexb (hexosaminidase B)
- Adamts4 (ADAM metallopeptidase with thrombospondin type 1 motif 4)
- Hpse (heparanase)
- Arsb (arylsulfatase B)
- Fbxo17 (F-box protein 17)
- Adamts12 (ADAM metallopeptidase with thrombospondin type 1 motif 12)
- Naglu (alpha-N-acetylglucosaminidase (Sanfilippo disease IIIB))
- Cst3 (cystatin C)
- Cela1 (chymotrypsin-like elastase family, member 1)
- Glb1 (galactosidase, beta 1)
- Man2b2 (mannosidase 2, alpha B2)
- Ctsl (cathepsin L)
- Hyal4 (hyaluronoglucosaminidase 4)
- Nccrp1 (non-specific cytotoxic cell receptor protein 1 homolog (zebrafish))
- Hyal1 (hyaluronoglucosaminidase 1)
- Stt3b (STT3, subunit of the oligosaccharyltransferase complex, homolog B (S. cerevisiae))
- Adamts20 (ADAM metallopeptidase with thrombospondin type 1 motif 20)
- Idua (iduronidase, alpha-L)
- Neu4 (sialidase 4)
- Gusb (glucuronidase, beta)
- Sgsh (N-sulfoglucosamine sulfohydrolase (sulfamidase))
- Hgsnat (heparan-alpha-glucosaminide N-acetyltransferase)
